Organism: Homo sapiens
Source: ChEA3 tissue library, other lower GI
Content: genes co-expressed with the factor in samples of this tissue

Co-expressed genes (300):
ZNF441, LTN1, ZNF12, PTAR1, UBE3A, ATF2, ZNF780B, ALG10B, ZBTB41, SMAD4, ZNF354C, GABPA, MFAP3, TASOR, MARCHF7, SMARCAD1, BRAF, RPRD1A, LATS1, ZBTB33, CLOCK, GNPDA2, ZBTB44, MANEA, ZFP28,
ZBTB11, SLC35A5, UBA6, TENT2, DNAJB14, HAUS6, NEDD1, NHLRC2, TMEM106B, CAPN7, MIB1, POT1, RBM26, DIS3, TRIM23, YTHDC2, MAP3K2, ZNF654, HACE1, ZNF180, AKAP11, DCUN1D1, RC3H1, LEMD3, SMARCA5,
CHIC1, TRIM33, CEP85L, G2E3, RBM27, SNX14, EFCAB7, HECTD2, SNX13, TAS2R20, WDR36, MBTD1, HNRNPLL, TAS2R14, ZNF24, HCFC2, DCLRE1A, XPO4, NUFIP2, ZDHHC17, FBXO30, RASA1, ETAA1, PAXBP1, MINDY3,
VPS54, ZNF107, ZFP1, RBAK, BRWD3, CHML, RMP64, CCNJ, ZNF41, ZNF181, MED13, ZNF510, STRN, RCHY1, RBM12B, RNF138, ZNF25, ZBTB1, CEP120, RAB11FIP2, MAP3K7, FBXO11, ZNF736, CRYZP1, CASD1,
TMED8, SOS1, IPO11, ZMYM2, KLHL7, TIGD7, BCLAF1, PLEKHA8, PPIP5K2, RC3H2, LNPEP, FBXO3, TRAPPC13, KATNAL1, LRRC40, AGPS, SMC6, FHIP2A, G3BP1, DZIP3, GPR180, ZNF75D, GPBP1, SP3, ZNF260,
MAP4K3, SMAD5, KLHL9, ZNF184, CPSF6, TMEM184C, CBR4, PRKD3, RB1CC1, FRS2, MATR3, KANSL1L, RB1, MTX3, ZNF112, RPS6KB1, APPL1, PIK3CA, PDE6C, EPC2, TUBE1, INTS2, XPO1, PPM1A, RANBP6,
PIAS2, CLK4, NUP58, RNF139, MAP4K5, FBXL3, HNRNPU, PRKCI, ATAD1, CCNC, TMEM168, ZFP62, ZNF644, TRPC1, MSL2, AEBP2, MFN1, SOCS4, MYSM1, TOP2B, MON2, WDR26, PHC3, DDX6, GUF1,
BTBD1, ZNF146, HLTF, ABCA11P, SLC30A6, RASA2, ZNF300, ZNF624, ZNF420, USP33, ZNF721, ZYG11B, MIER3, OSBPL8, SLC25A40, SMIM13, MKLN1, CHUK, EXOC5, BNIP2, SAMTOR, SLC25A46, NMD3, ZNF678, YOD1,
FKTN, CDH12P2, TBCEL, PTBP2, AFF4, ELMOD2, STAG2, SIRT1, LIN54, PCNX4, SLC30A9, ZFX, INTS6L, ZNF33A, ZNF28, CPNE3, TNKS2, PTPN4, CHD1, DMTF1, TNPO1, BROX, OPA1, ZFYVE16, CNOT6,
RCOR3, UHRF2, KLHL28, ZMYM1, PRMT3, RBBP9, TRAPPC6B, ERGIC2, MIS12, AGL, RANBP2, NAA30, ZFAND4, PPP6R3, TAF5, EPM2AIP1, PCMTD1, PJA2, ZNF484, LARP4, ASF1A, HS2ST1, SCYL2, SCFD1, PDS5A,
IMPACT, NUP54, ZNF655, ADAM10, UHMK1, USPL1, ERI1, CREB1, PIK3C2A, IREB2, ZHX1, DCAF17, FAM13B, SENP6, ZNF443, PFN1P2, PPP4R3B, GTF2A1, MTFR1, ATP11C, USP37, ITCH, RPE, MEX3C, FAM8A1,
UBA5, CARF, ZNF254, STAM2, ZNF700, SLC25A36, ACAP2, PTBP3, ZBTB26, PIGN, DCUN1D4, UBXN7, TAF1A, ASB4, ZNF770, SF3B1, CACNA2D1, ZC3H11A, WDR41, ZNF638, CRBN, TRMT1L, PUS7L, CHM, ZNF84

Transcription factor: ZNF17 (zinc finger protein 17)
